hydroxymethylpyrimidine salvage
Saccharomyces cerevisiae, YeastCyc, ConsensusPathDB

Genes (2):
- THI20 (trifunctional hydroxymethylpyrimidine kinase/phosphomethylpyrimidine kinase/thiaminase)
- THI21 (bifunctional hydroxymethylpyrimidine kinase/phosphomethylpyrimidine kinase)
